# germarium region 1

Organism: Drosophila melanogaster
Source: Alliance of Genome Resources curated wild-type expression

Anterior region of the germarium where cysts start developing.

Genes expressed here (26):
- wg (wingless): (oogenesis, in situ reporter) PMID:12324945
- pum (pumilio): (adult stage, immunohistochemistry) PMID:9435288; (oogenesis, immunohistochemistry) PMID:9435288
- egl (egalitarian): (oogenesis, immunohistochemistry) PMID:12225669
- sov (small ovary): (oogenesis, in situ reporter) PMID:31558581
- par-1 (par-1): (oogenesis, immunohistochemistry) PMID:12225669; (adult stage, immunohistochemistry) PMID:12225669
- stwl (stonewall): (adult stage, immunohistochemistry) PMID:8631271; (oogenesis, immunohistochemistry) PMID:8631271
- otu (ovarian tumor): (adult stage, immunohistochemistry) PMID:7851643; (oogenesis, immunohistochemistry) PMID:7851643
- BicD (Bicaudal D): (oogenesis, transcript expression) PMID:1959135; (adult stage, transcript expression) PMID:1959135; 2 more
- CycE (Cyclin E): (oogenesis, immunohistochemistry) PMID:19211840
- nanos (nanos): (oogenesis stage S1, immunohistochemistry) PMID:7515724
- Hsp83 (Heat shock protein 83): (adult stage, immunohistochemistry) PMID:19101615
- shu (shutdown): (oogenesis, RNA in situ) PMID:10978289; (adult stage, RNA in situ) PMID:10978289
- hts (hu li tai shao): (oogenesis, RNA in situ) PMID:1340461; (adult stage, RNA in situ) PMID:1340461; 2 more
- bam (bag of marbles): (oogenesis, in situ reporter) PMID:17215303
- N (Notch): (oogenesis, immunohistochemistry) PMID:8462854; (adult stage, immunohistochemistry) PMID:8462854
- cup (cup): (adult stage, immunohistochemistry) PMID:19101615; (adult stage, northern) PMID:9118812; 1 more
- fng (fringe): (adult stage, immunohistochemistry) PMID:27836963; (oogenesis, immunohistochemistry) PMID:27836963
- Nup154 (Nucleoporin 154kD): (oogenesis, RNA in situ) PMID:11061421
- Delta (delta): (oogenesis, immunohistochemistry) PMID:8462854; (adult stage, immunohistochemistry) PMID:8462854
- hang (hangover): (oogenesis, in situ reporter) PMID:12324946; (adult stage, in situ reporter) PMID:12324946
- Lis-1 (Lissencephaly-1): (oogenesis, RNA in situ) PMID:10993674
- Wnt4 (Wnt oncogene analog 4): (adult stage, immunohistochemistry) PMID:11970894
- TER94 (Transitional endoplasmic reticulum 94): (oogenesis, northern) PMID:10564274; (adult stage, northern) PMID:10564274
- dany (distal antenna-young): (oogenesis, in situ reporter) PMID:27288507
- enc (encore): (oogenesis, immunohistochemistry) PMID:11044391; (adult stage, immunohistochemistry) PMID:11044391
- trem (trade embargo): (oogenesis, immunohistochemistry) PMID:21383963

Further genes annotated to more specific terms (65):
Acf AGO3 ALiX alpha-Spec alphaTub84B arm aub bab1 bgcn boi brat Capr CG6191 CG6340 cindr cora D2hgdh Dad dally dlg1 dpp Drat dup egg en
Fmr1 ftz-f1 gbb hh how htl Khc LamC Lasp lili Lmx1a Mad mei-P26 Mgstl mir-310 Myc Notum ovo Pabp2 papi PIG-T piwi ptc RanBPM RapGAP1
rdgB RecQ4 scny scra Sox100B spn-E stau su(Hw) Su(var)3-3 Sxl Tab2 Tm1 Trf2 upd1 vas

Identifier: FBbt:00004867
Parent terms: is a portion of tissue; is a female-specific anatomical entity; part of germarium
Child terms with annotated genes: germarium cap cell (25); female germline stem cell (56)
